Compound: TRIMETHOBENZAMIDE
Species: Homo sapiens
Database: Probes & Drugs

Targets (8):
- MAPK1 (mitogen-activated protein kinase 1): biochemical pActivity 8.0
- ACHE (acetylcholinesterase (Yt blood group)): biochemical pActivity 5.49
- KCNH2 (potassium voltage-gated channel subfamily H member 2): biochemical pActivity 5.15
- DRD2 (dopamine receptor D2): inhibitor; biochemical pActivity 5.16
- SMN1 (survival of motor neuron 1, telomeric): biochemical pActivity 5.0
- DRD3 (dopamine receptor D3): biochemical pActivity 5.9
- SLC6A2 (solute carrier family 6 member 2): biochemical pActivity 4.62
- LMNA (lamin A/C): biochemical pActivity 7.25
